# silver ion transmembrane transport

Organism: Rattus norvegicus
Source: Gene Ontology annotations
Aspect: biological process
Evidence codes: ISO sequence orthology; ISS sequence or structural similarity

The directed movement of silver (Ag+) ions across a membrane.

Genes annotated directly (1):
- Slc31a1 (solute carrier family 31 member 1): involved in, ISS; ISO

Identifier: GO:1902601
Parent terms: is a silver ion transport; is a monoatomic cation transmembrane transport
